# Spoken word recognition deficit

Organism: Homo sapiens
Source: Human Phenotype Ontology gene annotations

Reduced ability of lexical discrimination, which refers to the process of distinguishing a stimulus word from other phonologically similar words. Lexical discrimination can be defined as the process of correctly identifying words in the mental lexicon to match the phonological input of a stimulus.

Genes with this phenotype in their diseases (9):
- HSD17B10 (hydroxysteroid 17-beta dehydrogenase 10): HSD10 disease, infantile type (ORPHA:391428, occasional)
- GRN (granulin precursor): Progressive non-fluent aphasia (ORPHA:100070, very frequent)
- PSEN1 (presenilin 1): Progressive non-fluent aphasia (ORPHA:100070, very frequent)
- VCP (valosin containing protein): Progressive non-fluent aphasia (ORPHA:100070, very frequent)
- TREM2 (triggering receptor expressed on myeloid cells 2): Progressive non-fluent aphasia (ORPHA:100070, very frequent)
- MAPT (microtubule associated protein tau): Progressive supranuclear palsy-progressive non-fluent aphasia syndrome (ORPHA:240112, very frequent); Progressive non-fluent aphasia (ORPHA:100070, very frequent)
- CHMP2B (charged multivesicular body protein 2B): Progressive non-fluent aphasia (ORPHA:100070, very frequent)
- GRIN2A (glutamate ionotropic receptor NMDA type subunit 2A): Landau-Kleffner syndrome (ORPHA:98818, very frequent)
- TMEM106B (transmembrane protein 106B): Progressive non-fluent aphasia (ORPHA:100070, very frequent)

Identifier: HP:0030391
Parent terms: is a Language impairment
